Leukemia_Stumpel09_20genes_3A
Homo sapiens, GeneSigDB

Table S3. The top 20 of genes most significantly hypermethylated in each genetic subtype of infant ALL (compared with the other subgroups) are listed in order of decreasing statistical significance  Top20 methylated in t(4;11)-positive cases: (permutation testing (global test): p-value= 0)

Tissue: Leukemia
Study organism: Human
Platform: Agilent Array (custom)
Source paper: PMID 19855078, TableS3a1

Genes (16):
- USP1 (ubiquitin specific peptidase 1)
- GLP1R (glucagon like peptide 1 receptor)
- INSM1 (INSM transcriptional repressor 1)
- FOXA2 (forkhead box A2)
- CIRBP (cold inducible RNA binding protein)
- ARL6IP6 (ARF like GTPase 6 interacting protein 6)
- ARRDC2 (arrestin domain containing 2)
- STOML2 (stomatin like 2)
- SLC30A3 (solute carrier family 30 member 3)
- TTYH3 (tweety family member 3)
- ZNF565 (zinc finger protein 565)
- OPCML (opioid binding protein/cell adhesion molecule like)
- CHRNB4 (cholinergic receptor nicotinic beta 4 subunit)
- FAIM (Fas apoptotic inhibitory molecule)
- CCT3 (chaperonin containing TCP1 subunit 3)
- TPM3 (tropomyosin 3)
